Relations of Homo sapiens TRGV3 in curated interaction databases, through Pathway Commons

TRGV3 interacts with ADAM10 (BioGRID) [PMID 33961781]; ADAMTS7 (BioGRID) [PMID 33961781]; ARSG (BioGRID) [PMID 33961781]; ARSK (BioGRID) [PMID 33961781]; ART5 (BioGRID) [PMID 33961781]; BMP1 (BioGRID) [PMID 33961781]; BMP8A (BioGRID) [PMID 33961781]; CACHD1 (BioGRID) [PMID 33961781]; CACNA2D2 (BioGRID) [PMID 33961781]; CELSR1 (BioGRID) [PMID 33961781]; CHPF2 (BioGRID) [PMID 33961781]; CHRD (BioGRID) [PMID 33961781]; CHRNA5 (BioGRID) [PMID 33961781]; CLSTN1 (BioGRID) [PMID 33961781]; CLSTN3 (BioGRID) [PMID 33961781]; CNTNAP3 (BioGRID) [PMID 33961781]; CNTNAP3B (BioGRID) [PMID 33961781]; CSPG4 (BioGRID) [PMID 33961781]; DNAJC3 (BioGRID) [PMID 33961781]; ECE1 (BioGRID) [PMID 33961781]; ERFE (BioGRID) [PMID 33961781]; FGFR4 (BioGRID) [PMID 33961781]; FOXRED2 (BioGRID) [PMID 33961781]; FRAS1 (BioGRID) [PMID 33961781]; FUT11 (BioGRID) [PMID 33961781].
TRGV3 interacts with GUSB (BioGRID) [PMID 33961781]; HSPA5 (BioGRID) [PMID 33961781]; ITGA7 (BioGRID) [PMID 33961781]; ITGB5 (BioGRID) [PMID 33961781]; LAMB2 (BioGRID) [PMID 33961781]; LOXL2 (BioGRID) [PMID 33961781]; MAN2A2 (BioGRID) [PMID 33961781]; MAN2B2 (BioGRID) [PMID 33961781]; MANBA (BioGRID) [PMID 33961781]; MBTPS1 (BioGRID) [PMID 33961781]; MEGF8 (BioGRID) [PMID 33961781]; MELTF (BioGRID) [PMID 33961781]; METRNL (BioGRID) [PMID 33961781]; MFGE8 (BioGRID) [PMID 33961781]; NAGA (BioGRID) [PMID 33961781]; NAGLU (BioGRID) [PMID 33961781]; NOMO1 (BioGRID) [PMID 33961781]; PCSK6 (BioGRID) [PMID 33961781]; PCSK9 (BioGRID) [PMID 33961781]; PLXNB2 (BioGRID) [PMID 33961781]; SEMA3B (BioGRID) [PMID 33961781]; SEMA4G (BioGRID) [PMID 33961781]; SLCO1A2 (BioGRID) [PMID 33961781]; SRC (BioGRID) [PMID 33961781]; TEX15 (BioGRID) [PMID 33961781].
TRGV3 interacts with TMEM132A (BioGRID) [PMID 33961781]; TOR1B (BioGRID) [PMID 33961781]; TTC17 (BioGRID) [PMID 33961781]; UBR4 (BioGRID) [PMID 33961781]; VWDE (BioGRID) [PMID 33961781].